Organism: Mus musculus
Source: Enrichr library MGI Mammalian Phenotype 2017
Set type: genes associated with a phenotype

Genes (12):
Bcl3, Dusp1, Lbp, Fpr1, HLA-G, Il10, Myd88, Proc, Tff2, Tlr2, Tlr6, TNFRSF10A

Gene set: MP:0002419 abnormal innate immunity
